GO term: neuronal action potential propagation
Species: Sus scrofa
Database: Gene Ontology annotations
Description: The propagation of an action potential along an axon, away from the soma.
Identifier: GO:0019227
Parent terms: is a nervous system process; is a action potential propagation; part of transmission of nerve impulse
Aspect: biological process
Evidence codes: IEA electronic annotation

Genes annotated directly (1):
- CNTNAP1 (contactin associated protein 1): involved in, IEA
